Organism: Homo sapiens
Source: MSigDB 2026.2.Hs, GO cellular component

Members (7):
- B2M (beta-2-microglobulin)
- HLA-A (major histocompatibility complex, class I, A)
- HLA-B (major histocompatibility complex, class I, B)
- HLA-C (major histocompatibility complex, class I, C)
- HLA-E (major histocompatibility complex, class I, E)
- HLA-F (major histocompatibility complex, class I, F)
- HLA-G (major histocompatibility complex, class I, G)

Gene list: GOCC_MHC_CLASS_IB_PROTEIN_COMPLEX
MHC class Ib protein complex
Exact source: GO:0032398
